# Wnt receptor activity

Organism: Rattus norvegicus
Source: Gene Ontology annotations
Aspect: molecular function
Evidence codes: IBA biological aspect of ancestor; IDA direct assay; IEA electronic annotation; ISO sequence orthology; ISS sequence or structural similarity

Combining with a Wnt protein and transmitting the signal across the plasma membrane to initiate a change in cell activity.

Genes annotated directly (11):
- Fzd5 (frizzled class receptor 5): enables, IEA; ISS; IBA; ISO
- Fzd4 (frizzled class receptor 4): enables, IEA; IBA; ISO
- Ryk (receptor-like tyrosine kinase): enables, ISO
- Lrp5 (LDL receptor related protein 5): enables, IEA; ISO
- Fzd2 (frizzled class receptor 2): enables, IDA PMID:12471263; IBA; ISO
- Fzd10 (frizzled class receptor 10): enables, ISO
- Fzd1 (frizzled class receptor 1): enables, IBA; ISO
- Ror1 (receptor tyrosine kinase-like orphan receptor 1): enables, ISO
- Lrp6 (LDL receptor related protein 6): enables, IEA; ISO
- Pkd1 (polycystin 1, transient receptor potential channel interacting): enables, IEA; ISO
- Fzd9 (frizzled class receptor 9): enables, IDA PMID:12138115; ISO

Genes annotated directly: enables, IBA; IEA; ISO (4):
Fzd7, Fzd6, Fzd3, Fzd8

Shown not to apply (1):
- Tspan12 (tetraspanin 12): enables, ISS; ISO

Identifier: GO:0042813
Synonyms: Wnt-activated receptor activity
Parent terms: is a transmembrane signaling receptor activity
